Organism: Homo sapiens
Source: Rat Genome Database disease ontology annotations
Evidence codes: EXP inferred from experiment; IAGP association of genotype and phenotype; ISS sequence or structural similarity

Genes annotated directly (15):
- ROCK2 (Rho associated coiled-coil containing protein kinase 2): IAGP from ClinVar
- SMARCA4 (SWI/SNF related BAF chromatin remodeling complex subunit ATPase 4): IAGP from ClinVar PMID:25741868
- ZIC3 (Zic family zinc finger 3): EXP from CTD PMID:17127413
- CIROZ (ciliated left-right organizer protein containing ZP-N domains): ISS from MouseDO
- PKD1L1 (polycystin 1 like 1, transient receptor potential channel interacting): IAGP from ClinVar PMID:25741868
- CLCN5 (Cl-/H+ antiporter 5): IAGP from ClinVar PMID:15895257
- PMP22 (peripheral myelin protein 22): IAGP from ClinVar PMID:10078969
- DNAH5 (dynein axonemal heavy chain 5): IAGP from ClinVar PMID:11062149; IAGP from ClinVar PMID:11788826
- CFAP53 (cilia and flagella associated protein 53): IAGP from ClinVar PMID:25741868; IAGP from ClinVar PMID:26531781
- ZFYVE16 (zinc finger FYVE-type containing 16): IAGP from ClinVar
- RAB23 (RAB23, member RAS oncogene family): IAGP from ClinVar PMID:25741868
- RAI2 (retinoic acid induced 2): IAGP from ClinVar
- MYRF (myelin regulatory factor): IAGP from ClinVar PMID:25741868
- NEK1 (NIMA related kinase 1): IAGP from ClinVar PMID:25741868
- SEC23B (SEC23 homolog B, COPII component): IAGP from ClinVar PMID:19561605

Further genes annotated to more specific terms (21):
ODAD3, CCDC39, SPAG1, DAW1, DNAI2, DRC1, AP1B1, DNAAF3, DNAI1, RSPH1, SLIT2, MBL2, DNAAF4, CCDC40, KCNN4, RSPH4A, DNAAF19, DNAAF2, DNAH11, ODAD2, FOXJ1

Disease: dextrocardia
A congenital defect in which the heart is located on the right side of the THORAX instead of on the left side (levocardia, the normal position). When dextrocardia is accompanied with inverted HEART ATRIA, a right-sided STOMACH, and a left-sided LIVER, the combination is called dextrocardia with SITUS INVERSUS. Dextrocardia may adversely affect other thoracic organs.
Identifier: DOID:9565
Synonyms: Dextrocardias; heart predominantly in right hemithorax
Parent terms: is a congenital heart disease
Child terms with annotated genes: Kartagener syndrome (23); visceral heterotaxy 1 (1)
